Organism: Homo sapiens
Source: Enrichr library lncHUB lncRNA Co-Expression
Set type: genes whose expression correlates most with the named gene across public RNA-seq samples
Resource: https://amp.pharm.mssm.edu/lnchub/

Genes (100):
- CLCA1 (chloride channel accessory 1)
- PPP1R14D (protein phosphatase 1 regulatory inhibitor subunit 14D)
- SLC35D4 (solute carrier family 35 member D4)
- TRA2A (transformer 2 alpha homolog)
- REP15 (RAB15 effector protein)
- XKR9 (XK related 9)
- IRX3 (iroquois homeobox 3)
- AREG (amphiregulin)
- PLCH1 (phospholipase C eta 1)
- TIFA (TRAF interacting protein with forkhead associated domain)
- TFAP2C (transcription factor AP-2 gamma)
- CBX3 (chromobox 3)
- PRR15 (proline rich 15)
- TTC39A (tetratricopeptide repeat domain 39A)
- WFDC10B (WAP four-disulfide core domain 10B)
- ZNF485 (zinc finger protein 485)
- GARS1 (glycyl-tRNA synthetase 1)
- UBE2W (ubiquitin conjugating enzyme E2 W)
- TDRD5 (tudor domain containing 5)
- FAM227A (family with sequence similarity 227 member A)
- PTGS2 (prostaglandin-endoperoxide synthase 2)
- KBTBD2 (kelch repeat and BTB domain containing 2)
- SDK2 (sidekick cell adhesion molecule 2)
- ANO1 (anoctamin 1)
- EMSY (EMSY transcriptional repressor, BRCA2 interacting)
- AAMDC (adipogenesis associated Mth938 domain containing)
- NUP210L (nucleoporin 210 like)
- DPY19L1 (dpy-19 like C-mannosyltransferase 1)
- GGTLC1 (gamma-glutamyltransferase light chain 1)
- AVL9 (AVL9 cell migration associated)
- KLHL7 (kelch like family member 7)
- PSMA6 (proteasome 20S subunit alpha 6)
- C12orf60 (chromosome 12 open reading frame 60)
- NARS2 (asparaginyl-tRNA synthetase 2, mitochondrial)
- SPATA31D3 (SPATA31 subfamily D member 3)
- CCNJL (cyclin J like)
- PCDH8 (protocadherin 8)
- IRX5 (iroquois homeobox 5)
- ANKRD1 (ankyrin repeat domain 1)
- KRCC1 (lysine rich coiled-coil 1)
- KCNK15 (potassium two pore domain channel subfamily K member 15)
- PMP22 (peripheral myelin protein 22)
- NUP42 (nucleoporin 42)
- OXTR (oxytocin receptor)
- TFAP2D (transcription factor AP-2 delta)
- GCNA (germ cell nuclear acidic peptidase)
- RNF19A (ring finger protein 19A, RBR E3 ubiquitin protein ligase)
- NOD2 (nucleotide binding oligomerization domain containing 2)
- SHANK2 (SH3 and multiple ankyrin repeat domains 2)
- TANK (TRAF family member associated NFKB activator)
- LSM5 (LSM5 homolog, U6 small nuclear RNA and mRNA degradation associated)
- TSPYL5 (TSPY like 5)
- CDCA7L (cell division cycle associated 7 like)
- GGCT (gamma-glutamylcyclotransferase)
- POU6F2 (POU class 6 homeobox 2)
- NDUFC2 (NADH:ubiquinone oxidoreductase subunit C2)
- ZNF239 (zinc finger protein 239)
- N4BP1 (NEDD4 binding protein 1)
- FAM86C1P (family with sequence similarity 86 member C1, pseudogene)
- OR9A4 (olfactory receptor family 9 subfamily A member 4)
- NT5C3A (5'-nucleotidase, cytosolic IIIA)
- STC2 (stanniocalcin 2)
- VPS35 (VPS35 retromer complex component)
- PHKB (phosphorylase kinase regulatory subunit beta)
- ZNF783 (zinc finger protein 783)
- XAGE1B (X antigen family member 1B)
- NDUFC2-KCTD14 (NDUFC2-KCTD14 readthrough)
- GLI3 (GLI family zinc finger 3)
- PLEKHA8 (pleckstrin homology domain containing A8)
- H3-3A (H3.3 histone A)
- SLC19A2 (solute carrier family 19 member 2)
- RP9 (RP9 pre-mRNA splicing factor)
- RNF121 (ring finger protein 121)
- SHISA3 (shisa family member 3)
- MRPL21 (mitochondrial ribosomal protein L21)
- ARL9 (ARF like GTPase 9)
- TOMM7 (translocase of outer mitochondrial membrane 7)
- THAP12 (THAP domain containing 12)
- INTS4 (integrator complex subunit 4)
- KCTD21 (potassium channel tetramerization domain containing 21)
- TAX1BP1 (Tax1 binding protein 1)
- PURB (purine rich element binding protein B)
- SPATA31D4 (SPATA31 subfamily D member 4)
- HOXC13 (homeobox C13)
- HIBADH (3-hydroxyisobutyrate dehydrogenase)
- ESR1 (estrogen receptor 1)
- SPMAP2 (sperm microtubule associated protein 2)
- MGP (matrix Gla protein)
- CLNS1A (chloride nucleotide-sensitive channel 1A)
- AUTS2 (activator of transcription and developmental regulator AUTS2)
- ALG8 (ALG8 alpha-1,3-glucosyltransferase)
- ZNRF2 (zinc and ring finger 2)
- TMEM68 (transmembrane protein 68)
- ZP3 (zona pellucida glycoprotein 3)
- PRAMEF17 (PRAME family member 17)
- STYXL1 (serine/threonine/tyrosine interacting like 1)
- ZCCHC7 (zinc finger CCHC-type containing 7)
- SIAH1 (siah E3 ubiquitin protein ligase 1)
- SERTAD4 (SERTA domain containing 4)
- ZDHHC21 (zDHHC palmitoyltransferase 21)

Gene list: LINC02183
